Gene list: Corneal dystrophy lattice type 2
Species: Homo sapiens
Database: Enrichr library Rare Diseases AutoRIF ARCHS4 Predictions
Set type: genes associated with a disease
Resource: https://amp.pharm.mssm.edu/geneshot/

Genes (200):
FBLN2, LAMB2, ACTN4, DVL3, UBTD1, PDLIM7, ABL1, LAMP1, PIEZO1, LASP1, SZRD1, ITGB5, CD81, MPRIP, ANKRD52, PXDC1, GAK, H6PD, LMF2, TMEM63B, GRN, SORBS3, PLXNB2, NIBAN2, PIP5K1C,
FAM20C, PLOD3, KIF1C, NDST1, COL6A2, EMILIN1, ZNF865, SKI, SNX33, SEPTIN9, PACSIN2, MRC2, TAOK2, TBC1D9B, LRP1, SMTN, MAN1B1, CYB5R3, RP11-958N24.1, RXRA, SELENON, GRINA, MYO1C, MOGS, PHRF1,
MAPKAPK2, ERF, GNB2, TNS3, RRAS, SYDE1, PLOD1, LRP10, MAP4, CIC, CDC42EP1, CHPF, ANAPC2, ZC3H7B, NCOR2, GANAB, PPARD, TRIM8, RCN3, CD151, SBF1, ADGRA2, TTYH3, CDC42BPB, ZCCHC24,
RAB3IL1, GPC1, FKBP10, LZTS2, BOK, SCAF1, MYL9, SCARF2, TNS2, GALNT2, TMEM259, ZBTB47, SEC61A1, KIRREL1, FLNA, RAB5C, MYO9B, RNH1, ARFGAP1, LTBP3, DNM2, MAP3K6, BMP1, MGAT1, P4HB,
ANXA11, SPARC, LAMC1, CLCN7, INF2, COL16A1, ATN1, POFUT2, PNPLA6, TPCN1, NFE2L1, SCRIB, TLN1, HDLBP, SLC12A4, CHPF2, LTBP2, FLII, PHLDB1, SCARA3, SIRPA, USF2, TFE3, GNAI2, PPP1R12C,
COL5A1, TSPAN4, ARHGEF11, MINK1, NID1, TIMP2, MYH9, INPPL1, ZYX, CENPB, ACTN1, SLC16A3, CAPNS1, NOP9, TMEM127, RRBP1, PDGFRB, SLC38A10, EFEMP2, NPLOC4, WDR1, SUPT6H, LAMB1, AKT1, MMP14,
C1R, GAA, FSTL1, NFIC, MXRA8, ARHGEF17, PARVA, KIFC3, ZDHHC5, ENG, RUSF1, SDF4, CUEDC1, CNOT12, GAS2L1, EHD2, SLC4A2, LMNA, UPF1, PTPN23, EVC, PLEKHM2, EPAS1, MGAT4B, SLC39A7,
PRKACA, TSPAN9, AP3D1, ZSWIM8, AGPAT3, NAGLU, SERPINH1, TMEM214, DAPK3, PRKCSH, WDR81, CAVIN1, COL6A1, BAG6, INTS1, PLXND1, NUCB1, MARVELD1, CRTAP, SLC39A13, TBC1D2B, TMBIM1, CYFIP1, SH3PXD2A, CLPTM1
